tRNA dihydrouridine synthase activity
Arabidopsis thaliana, Gene Ontology annotations

Catalysis of the reaction: a 5,6-dihydrouridine in tRNA + NAD(P)+ = a uridine in tRNA + H+ + NAD(P)H.

Identifier: GO:0017150
Parent terms: is a RNA dihydrouridine synthase activity; is a catalytic activity, acting on a tRNA
Child terms with annotated genes: tRNA-dihydrouridine47 synthase activity (1)
Aspect: molecular function
Evidence codes: IBA biological aspect of ancestor; IEA electronic annotation

Genes annotated directly (5):
- AT3G49640 (Aldolase-type TIM barrel family protein): enables, IEA
- AT3G63510 (FMN-linked oxidoreductases superfamily protein): enables, IEA
- AT4G38890 (FMN-linked oxidoreductases superfamily protein): enables, IEA; IBA
- AT5G47970 (Aldolase-type TIM barrel family protein): enables, IEA; IBA
- AT5G67220 (FMN-linked oxidoreductases superfamily protein): enables, IEA; IBA
